GO term: glomerular basement membrane development
Species: Canis lupus familiaris
Database: Gene Ontology annotations
Description: The process whose specific outcome is the progression of the glomerular basement membrane over time, from its formation to the mature structure. The glomerular basement membrane is the basal laminal portion of the glomerulus which performs the actual filtration.
Identifier: GO:0032836
Parent terms: is a extracellular matrix organization; is a anatomical structure development; part of glomerulus development
Aspect: biological process
Evidence codes: IBA biological aspect of ancestor; IEA electronic annotation

Genes annotated directly (2):
- CCBE1 (collagen and calcium binding EGF domains 1): involved in, IBA
- COL4A4 (collagen type IV alpha 4 chain): involved in, IBA; IEA

Genes annotated directly: involved in, IEA (6):
COL4A3, MYO1E, NPHS1, SULF1, SULF2, WT1
